# Massive Osteolyses

Organism: Homo sapiens
Source: Harmonizome dataset DisGeNET Gene-Disease Associations
Set type: disease
Association: gene-disease associations curated from genetic association studies
Measurement: genetic association by data aggregation from genome-wide association and other genetic association studies

Genes (41):
- CTLA4 (cytotoxic T-lymphocyte associated protein 4)
- APOE (apolipoprotein E)
- SMUG1 (single-strand-selective monofunctional uracil-DNA glycosylase 1)
- POLDIP3 (DNA polymerase delta interacting protein 3)
- GYG1 (glycogenin 1)
- APOB (apolipoprotein B)
- NT5C3A (5'-nucleotidase, cytosolic IIIA)
- LRPAP1 (LDL receptor related protein associated protein 1)
- GCA (grancalcin)
- HNF1A (HNF1 homeobox A)
- APRT (adenine phosphoribosyltransferase)
- MED18 (mediator complex subunit 18)
- IL6ST (interleukin 6 cytokine family signal transducer)
- FABP2 (fatty acid binding protein 2)
- CCKAR (cholecystokinin A receptor)
- LAMC2 (laminin subunit gamma 2)
- GNAS (GNAS complex locus)
- PYGL (glycogen phosphorylase L)
- MFAP1 (microfibril associated protein 1)
- ABCG8 (ATP binding cassette subfamily G member 8)
- TRAF3 (TNF receptor associated factor 3)
- MB (myoglobin)
- PYGM (glycogen phosphorylase, muscle associated)
- GH1 (growth hormone 1)
- SLC37A4 (solute carrier family 37 member 4)
- SI (sucrase-isomaltase)
- ANXA2 (annexin A2)
- ABCG5 (ATP binding cassette subfamily G member 5)
- GYS2 (glycogen synthase 2)
- PHKA2 (phosphorylase kinase regulatory subunit alpha 2)
- CDHR5 (cadherin related family member 5)
- MGAM (maltase-glucoamylase)
- CSF2 (colony stimulating factor 2)
- CYP7A1 (cytochrome P450 family 7 subfamily A member 1)
- GBE1 (1,4-alpha-glucan branching enzyme 1)
- CSF3 (colony stimulating factor 3)
- G6PC1 (glucose-6-phosphatase catalytic subunit 1)
- MNAT1 (MNAT1 component of CDK activating kinase)
- BTD (biotinidase)
- ROS1 (ROS proto-oncogene 1, receptor tyrosine kinase)
- ADRA2A (adrenoceptor alpha 2A)

Link: https://www.disgenet.org/browser/0/1/0/C0029438
